Set: Steinert myotonic dystrophy ORPHA:273
Species: Homo sapiens
Database: Enrichr library Orphanet Augmented 2021
Set type: genes associated with a disease
Resource: http://www.orphadata.org/

Genes (101):
- CEP170B (centrosomal protein 170B)
- STK25 (serine/threonine kinase 25)
- RAB11FIP3 (RAB11 family interacting protein 3)
- CSNK1E (casein kinase 1 epsilon)
- TMEM240 (transmembrane protein 240)
- MTSS2 (MTSS I-BAR domain containing 2)
- PTPN23 (protein tyrosine phosphatase non-receptor type 23)
- LTBP3 (latent transforming growth factor beta binding protein 3)
- PRRC2B (proline rich coiled-coil 2B)
- GOLGA2P7 (GOLGA2 pseudogene 7)
- NRBP2 (nuclear receptor binding protein 2)
- AGRN (agrin)
- NPDC1 (neural proliferation, differentiation and control 1)
- MAP3K10 (mitogen-activated protein kinase kinase kinase 10)
- CNOT12 (CCR4-NOT transcription complex subunit 12)
- PPP1R37 (protein phosphatase 1 regulatory subunit 37)
- TSC2 (TSC complex subunit 2)
- DVL3 (dishevelled segment polarity protein 3)
- BTBD2 (BTB domain containing 2)
- SLC25A23 (solute carrier family 25 member 23)
- ZC3H7B (zinc finger CCCH-type containing 7B)
- SCARF2 (scavenger receptor class F member 2)
- GLIS2 (GLIS family zinc finger 2)
- DMWD (DM1 locus, WD repeat containing)
- ARVCF (ARVCF delta catenin family member)
- ARHGEF17 (Rho guanine nucleotide exchange factor 17)
- TNPO2 (transportin 2)
- INPP5E (inositol polyphosphate-5-phosphatase E)
- DMPK (DM1 protein kinase)
- PRR12 (proline rich 12)
- ZNF205 (zinc finger protein 205)
- CIZ1 (CDKN1A interacting zinc finger protein 1)
- ANO8 (anoctamin 8)
- SH2B1 (SH2B adaptor protein 1)
- GPC1 (glypican 1)
- CDH24 (cadherin 24)
- MEGF8 (multiple EGF like domains 8)
- LTBP4 (latent transforming growth factor beta binding protein 4)
- MXRA8 (matrix remodeling associated 8)
- RABL6 (RAB, member RAS oncogene family like 6)
- TMEM184B (transmembrane protein 184B)
- SCRIB (scribble planar cell polarity protein)
- MLLT1 (MLLT1 super elongation complex subunit)
- GPSM1 (G protein signaling modulator 1)
- PCBP4 (poly(rC) binding protein 4)
- DAB2IP (DAB2 interacting protein)
- SAMD4B (sterile alpha motif domain containing 4B)
- ADGRB2 (adhesion G protein-coupled receptor B2)
- ARHGEF25 (Rho guanine nucleotide exchange factor 25)
- LAMA5 (laminin subunit alpha 5)
- NLGN2 (neuroligin 2)
- CIC (capicua transcriptional repressor)
- NUMBL (NUMB like endocytic adaptor protein)
- ASIC3 (acid sensing ion channel subunit 3)
- PKD1 (polycystin 1, transient receptor potential channel interacting)
- PTOV1 (PTOV1 extended AT-hook containing adaptor protein)
- SNTA1 (syntrophin alpha 1)
- AHDC1 (AT-hook DNA binding motif containing 1)
- ZNF512B (zinc finger protein 512B)
- ATN1 (atrophin 1)
- MAP4 (microtubule associated protein 4)
- ARHGAP33 (Rho GTPase activating protein 33)
- LLGL1 (LLGL scribble cell polarity complex component 1)
- WIZ (WIZ zinc finger)
- MIB2 (MIB E3 ubiquitin protein ligase 2)
- SPEG (striated muscle enriched protein kinase)
- INTS1 (integrator complex subunit 1)
- MPRIP (myosin phosphatase Rho interacting protein)
- NFE2L1 (NFE2 like bZIP transcription factor 1)
- SCAF1 (SR-related CTD associated factor 1)
- ZDHHC8 (zDHHC palmitoyltransferase 8)
- KLC2 (kinesin light chain 2)
- ARFGAP1 (ARF GTPase activating protein 1)
- MAST2 (microtubule associated serine/threonine kinase 2)
- PLCG1 (phospholipase C gamma 1)
- SNRNP70 (small nuclear ribonucleoprotein U1 subunit 70)
- ZNF358 (zinc finger protein 358)
- CASKIN2 (CASK interacting protein 2)
- MTA1 (metastasis associated 1)
- ARHGAP39 (Rho GTPase activating protein 39)
- LZTS2 (leucine zipper tumor suppressor 2)
- ADAMTS13 (ADAM metallopeptidase with thrombospondin type 1 motif 13)
- SIX5 (SIX homeobox 5)
- ABL1 (ABL proto-oncogene 1, non-receptor tyrosine kinase)
- ANKRD13B (ankyrin repeat domain 13B)
- TAOK2 (TAO kinase 2)
- SIN3B (SIN3 transcription regulator family member B)
- TMEM8B (transmembrane protein 8B)
- ACAP3 (ArfGAP with coiled-coil, ankyrin repeat and PH domains 3)
- PLXNA1 (plexin A1)
- EVI5L (ecotropic viral integration site 5 like)
- PACS2 (phosphofurin acidic cluster sorting protein 2)
- PPP1R16A (protein phosphatase 1 regulatory subunit 16A)
- DVL1 (dishevelled segment polarity protein 1)
- TMEM94 (transmembrane protein 94)
- SEMA6C (semaphorin 6C)
- AJM1 (apical junction component 1 homolog)
- CHPF (chondroitin polymerizing factor)
- NEURL4 (neuralized E3 ubiquitin protein ligase 4)
- ANKRD52 (ankyrin repeat domain 52)
- PLEKHG5 (pleckstrin homology and RhoGEF domain containing G5)
